# threonyl-tRNA aminoacylation

Organism: Xenopus laevis
Source: Gene Ontology annotations
Aspect: biological process
Evidence codes: IEA electronic annotation

The process of coupling threonine to threonyl-tRNA, catalyzed by threonyl-tRNA synthetase. The threonyl-tRNA synthetase is a class-II synthetase. The activated amino acid is transferred to the 3'-OH group of a threonine-accetping tRNA.

Genes annotated directly (1):
- tars1.L (threonyl-tRNA synthetase 1 L homeolog): acts upstream of or within, IEA

Identifier: GO:0006435
Parent terms: is a tRNA aminoacylation for protein translation
